Organism: Homo sapiens
Source: miEAA, miRPathDB GO Biological process mature

microRNAs (21):
hsa-miR-574-3p, hsa-miR-1-3p, hsa-miR-126-3p, hsa-miR-182-5p, hsa-miR-206, hsa-miR-200c-3p, hsa-miR-125a-5p, hsa-miR-29a-3p, hsa-miR-34a-5p, hsa-miR-144-3p, hsa-miR-22-3p, hsa-miR-200b-3p, hsa-miR-29b-3p, hsa-miR-376c-3p, hsa-miR-214-3p, hsa-miR-9-5p, hsa-miR-124-3p, hsa-miR-19a-3p, hsa-miR-429, hsa-miR-96-5p, hsa-miR-204-5p

microRNA set: regulation of striated muscle cell differentiation
